# decreased interferon-gamma secretion

Organism: Mus musculus (genes given as human orthologs)
Source: Harmonizome dataset MPO Gene-Phenotype Associations
Set type: phenotype
Association: gene-phenotype associations from phenotyping studies of knockout mice
Measurement: association by various assays depending on phenotype

reduction in the production or release of the major interferon produced by mitogenically or antigenically stimulated lymphocytes that is involved in immunoregulation (Mammalian Phenotype Ontology, MP_0008567)

Genes (132):
- AHNAK (AHNAK nucleoprotein)
- AIM2 (absent in melanoma 2)
- APOE (apolipoprotein E)
- BCL3 (BCL3 transcription coactivator)
- BHLHE41 (basic helix-loop-helix family member e41)
- BTLA (B and T lymphocyte associated)
- CACNB3 (calcium voltage-gated channel auxiliary subunit beta 3)
- CACNB4 (calcium voltage-gated channel auxiliary subunit beta 4)
- CADM1 (cell adhesion molecule 1)
- CARD11 (caspase recruitment domain family member 11)
- CARMIL2 (capping protein regulator and myosin 1 linker 2)
- CCL13 (C-C motif chemokine ligand 13)
- CCL5 (C-C motif chemokine ligand 5)
- CCR2 (C-C motif chemokine receptor 2)
- CD1D (CD1d molecule)
- CD28 (CD28 molecule)
- CD69 (CD69 molecule)
- CD7 (CD7 molecule)
- CD74 (CD74 molecule)
- CLEC4F (C-type lectin domain family 4 member F)
- CLEC6A (C-type lectin domain containing 6A)
- CRTAM (cytotoxic and regulatory T cell molecule)
- CXCL10 (C-X-C motif chemokine ligand 10)
- CXCL16 (C-X-C motif chemokine ligand 16)
- DHX58 (DExH-box helicase 58)
- DUSP4 (dual specificity phosphatase 4)
- ERAP1 (endoplasmic reticulum aminopeptidase 1)
- FADS1 (fatty acid desaturase 1)
- FCER1G (Fc epsilon receptor Ig)
- FLT3 (fms related receptor tyrosine kinase 3)
- FOXN1 (forkhead box N1)
- FPR2 (formyl peptide receptor 2)
- FYN (FYN proto-oncogene, Src family tyrosine kinase)
- G6PC2 (glucose-6-phosphatase catalytic subunit 2)
- GADD45B (growth arrest and DNA damage inducible beta)
- GADD45G (growth arrest and DNA damage inducible gamma)
- GIMAP1-GIMAP5 (GIMAP1-GIMAP5 readthrough)
- HAVCR2 (hepatitis A virus cellular receptor 2)
- HCST (hematopoietic cell signal transducer)
- HLA-DMA (major histocompatibility complex, class II, DM alpha)
- HLA-G (major histocompatibility complex, class I, G)
- HRH1 (histamine receptor H1)
- HSP90AA1 (heat shock protein 90 alpha family class A member 1)
- ICOS (inducible T cell costimulator)
- IDO2 (indoleamine 2,3-dioxygenase 2)
- IFNAR2 (interferon alpha and beta receptor subunit 2)
- IFNG (interferon gamma)
- IL12B (interleukin 12B)
- IL12RB1 (interleukin 12 receptor subunit beta 1)
- IL13 (interleukin 13)
- IL15 (interleukin 15)
- IL17A (interleukin 17A)
- IL17C (interleukin 17C)
- IL18 (interleukin 18)
- IL18R1 (interleukin 18 receptor 1)
- IL1B (interleukin 1 beta)
- IL21R (interleukin 21 receptor)
- IL23A (interleukin 23 subunit alpha)
- IL27RA (interleukin 27 receptor subunit alpha)
- IL2RG (interleukin 2 receptor subunit gamma)
- IL34 (interleukin 34)
- IL4 (interleukin 4)
- IL6 (interleukin 6)
- IL6ST (interleukin 6 cytokine family signal transducer)
- IRF1 (interferon regulatory factor 1)
- IRF8 (interferon regulatory factor 8)
- ITGAX (integrin subunit alpha X)
- ITGB2 (integrin subunit beta 2)
- ITK (IL2 inducible T cell kinase)
- JAK3 (Janus kinase 3)
- LAT (linker for activation of T cells)
- LCP2 (lymphocyte cytosolic protein 2)
- LIG4 (DNA ligase 4)
- LTA (lymphotoxin alpha)
- MAP3K4 (mitogen-activated protein kinase kinase kinase 4)
- MAP4K3 (mitogen-activated protein kinase kinase kinase kinase 3)
- MAPK14 (mitogen-activated protein kinase 14)
- MAPKAPK2 (MAPK activated protein kinase 2)
- MIR155 (microRNA 155)
- MMP9 (matrix metallopeptidase 9)
- MYD88 (MYD88 innate immune signal transduction adaptor)
- NFATC2 (nuclear factor of activated T cells 2)
- NFATC2IP (nuclear factor of activated T cells 2 interacting protein)
- NFIL3 (nuclear factor, interleukin 3 regulated)
- NFKBID (NFKB inhibitor delta)
- NLRP10 (NLR family pyrin domain containing 10)
- NME2 (NME/NM23 nucleoside diphosphate kinase 2)
- NPY1R (neuropeptide Y receptor Y1)
- ORAI1 (ORAI calcium release-activated calcium modulator 1)
- PIGR (polymeric immunoglobulin receptor)
- PIK3CG (phosphatidylinositol-4,5-bisphosphate 3-kinase catalytic subunit gamma)
- PLA2G4A (phospholipase A2 group IVA)
- PLCG2 (phospholipase C gamma 2)
- POU2AF1 (POU class 2 homeobox associating factor 1)
- PPP3CA (protein phosphatase 3 catalytic subunit alpha)
- PRF1 (perforin 1)
- PRKCQ (protein kinase C theta)
- PRKD2 (protein kinase D2)
- PTGER4 (prostaglandin E receptor 4)
- PYCARD (PYD and CARD domain containing)
- RCAN1 (regulator of calcineurin 1)
- RETNLB (resistin like beta)
- RFTN1 (raftlin, lipid raft linker 1)
- RIPK2 (receptor interacting serine/threonine kinase 2)
- RNF19B (ring finger protein 19B)
- SASH3 (SAM and SH3 domain containing 3)
- SH2D1A (SH2 domain containing 1A)
- SH2D1B (SH2 domain containing 1B)
- SH2D2A (SH2 domain containing 2A)
- SKAP1 (src kinase associated phosphoprotein 1)
- SPP1 (secreted phosphoprotein 1)
- STAT1 (signal transducer and activator of transcription 1)
- STAT4 (signal transducer and activator of transcription 4)
- TBX21 (T-box transcription factor 21)
- TESPA1 (thymocyte expressed, positive selection associated 1)
- THBS1 (thrombospondin 1)
- TLR9 (toll like receptor 9)
- TNF (tumor necrosis factor)
- TNFRSF13C (TNF receptor superfamily member 13C)
- TNFRSF14 (TNF receptor superfamily member 14)
- TNFRSF1B (TNF receptor superfamily member 1B)
- TNFRSF9 (TNF receptor superfamily member 9)
- TNFSF11 (TNF superfamily member 11)
- TNFSF14 (TNF superfamily member 14)
- TNFSF4 (TNF superfamily member 4)
- TRPM2 (transient receptor potential cation channel subfamily M member 2)
- TYK2 (tyrosine kinase 2)
- TYROBP (transmembrane immune signaling adaptor TYROBP)
- USP18 (ubiquitin specific peptidase 18)
- USP25 (ubiquitin specific peptidase 25)
- VAV1 (vav guanine nucleotide exchange factor 1)
- XCR1 (X-C motif chemokine receptor 1)

Link: http://www.informatics.jax.org/searches/Phat.cgi?id=MP:0008567
